Disease: familial adenomatous polyposis 1
Species: Homo sapiens
Database: Rat Genome Database disease ontology annotations
Description: A familial adenomatous polyposis that is characterized by predisposition to cancer and that has material basis in heterozygous mutation in the APC gene on chromosome 5q22. Affected individuals usually develop hundreds to thousands of adenomatous polyps of the colon and rectum, a small proportion of which will progress to colorectal carcinoma if not surgically treated.
Identifier: DOID:0080409
Synonyms: adenocarcinoma in adenomatous polyposis coli; FAP1
Parent terms: is a familial adenomatous polyposis; is a autosomal dominant disease
Evidence codes: IAGP association of genotype and phenotype

Genes annotated directly (3):
- APC (APC regulator of Wnt signaling pathway): IAGP from ClinVar; IAGP from OMIM; IAGP from ClinVar PMID:10051640; 137 more
- STK11 (serine/threonine kinase 11): IAGP from ClinVar PMID:25741868
- MUTYH (mutY DNA glycosylase): IAGP from ClinVar PMID:12606733
